muscle cell fate commitment
Caenorhabditis elegans, Gene Ontology annotations

The process in which the cellular identity of muscle cells is acquired and determined.

Identifier: GO:0042693
Parent terms: is a cell fate commitment; part of muscle cell differentiation
Child terms with annotated genes: muscle cell fate specification (7)
Aspect: biological process
Evidence codes: IMP mutant phenotype

Genes annotated directly (1):
- pal-1 (Homeobox protein pal-1): involved in, IMP PMID:8861906

Further genes annotated to more specific terms (7):
- mls-1 (T-box transcription factor mls-1)
- lit-1 (Serine/threonine kinase NLK)
- ceh-51 (Homeobox protein ceh-51)
- tbx-35 (T-box transcription factor tbx-35)
- mom-4 (Mitogen-activated protein kinase kinase kinase mom-4)
- pha-2 (Homeobox protein HEX homolog pha-2)
- tbx-2 (T-box protein 2)
